dolichol kinase activity
Dictyostelium discoideum, Gene Ontology annotations

Catalysis of the reaction: CTP + dolichol = CDP + dolichyl phosphate.

Identifier: GO:0004168
Parent terms: is a kinase activity; is a phosphotransferase activity, alcohol group as acceptor
Aspect: molecular function
Evidence codes: IBA biological aspect of ancestor; IEA electronic annotation

Genes annotated directly (2):
- DDB_G0285681 (hypothetical protein): enables, IBA
- DDB_G0285689 (hypothetical protein): enables, IEA; IBA
